# serine-type endopeptidase inhibitor activity (GO:0004867)

Organism: Danio rerio
Source: FishEnrichr library GO Molecular Function 2018
Set type: genes annotated to a Gene Ontology molecular function

Genes (33):
agt, pcsk1nl, serpina1, serpina10a, serpina1l, serpina7, serpinb1, serpinb1l1, serpinb1l2, serpinb1l3, serpinb1l4, serpinc1, serpind1, serpine1, serpine2, serpine3, serpinf1, serpinf2a, serpinf2b, serping1, serpinh1a, serpinh1b, serpinh2, serpini1, si:ch1073-416d2,
si:ch211-186e20, si:dkeyp-73b11, spint2, tfpi2, tfpia, tfpil, zgc:173729, zgc:174259
